Compound: LOPRAZOLAM
Species: Homo sapiens
Database: Probes & Drugs

Targets (16):
- GABRG1 (gamma-aminobutyric acid type A receptor subunit gamma1): positive allosteric modulator
- GABRA5 (gamma-aminobutyric acid type A receptor subunit alpha5): positive allosteric modulator
- GABRG2 (gamma-aminobutyric acid type A receptor subunit gamma2): positive allosteric modulator
- GABRB1 (gamma-aminobutyric acid type A receptor subunit beta1): positive allosteric modulator
- GABRE (gamma-aminobutyric acid type A receptor subunit epsilon): positive allosteric modulator
- GABRA6 (gamma-aminobutyric acid type A receptor subunit alpha6): positive allosteric modulator
- GABRQ (gamma-aminobutyric acid type A receptor subunit theta): positive allosteric modulator
- GABRB2 (gamma-aminobutyric acid type A receptor subunit beta2): positive allosteric modulator
- GABRA2 (gamma-aminobutyric acid type A receptor subunit alpha2): positive allosteric modulator
- GABRP (gamma-aminobutyric acid type A receptor subunit pi): positive allosteric modulator
- GABRA1 (gamma-aminobutyric acid type A receptor subunit alpha1): positive allosteric modulator
- GABRD (gamma-aminobutyric acid type A receptor subunit delta): positive allosteric modulator
- GABRA3 (gamma-aminobutyric acid type A receptor subunit alpha3): positive allosteric modulator
- GABRG3 (gamma-aminobutyric acid type A receptor subunit gamma3): positive allosteric modulator
- GABRB3 (gamma-aminobutyric acid type A receptor subunit beta3): positive allosteric modulator
- GABRA4 (gamma-aminobutyric acid type A receptor subunit alpha4): positive allosteric modulator
